# SOX2 27498859 Chip-Seq STOMACH Mouse

Organism: Mus musculus
Source: Enrichr library ChEA 2022
Set type: target genes near binding peaks of a transcription factor in ChIP experiments
Resource: https://maayanlab.cloud/chea3/

Genes (1573):
Ube2f, Ier2, Tnks, Fntb, Il22ra1, Dhx8, Etv1, Hcfc2, Hal, Hnrnpl, Pitpnc1, Midn, Rbbp5, Fam168a, Clip2, Tlr3, Cebpa, Polb, Get4, Timm8b, Gsc2, Dyrk4, Exd1, Pwwp2b, Fam135a,
Cyp7a1, Bace2, Slc26a9, Ralgapa2, Phldb2, Lrrk1, Dzip1l, Fosl2, Oxsm, Mast3, Socs2, Sfrp4, Fry, Tmem205, Cdc25a, Tmc5, Tra2b, Mrpl48, Aldh3a1, Trib1, Phc3, Gdf5, Ift122, Anxa10, Ppm1b,
Kat5, Sgsm3, Krt8, Slc9a2, Sucla2, Gnpda1, Derl3, Suox, Myo5c, Taf8, Extl3, Megf9, Elk3, Oaz1, Enkur, Cdk18, A4galt, Tmem177, Gata6, Ccr5, Rhof, Gcgr, Sp1, Spire2, Thumpd3,
Akap12, Ndrg1, Dcbld1, Reep5, Gsta1, Larp4b, Gas6, Agpat2, Esrp2, Rab35, Spry4, Tspan15, Frat2, Adar, Cachd1, Fbxo11, Ranbp3, Sdhd, Ngef, Slc44a3, Bcat2, Clcn7, Hdgf, Cpd, Homer2, Aktip,
Frat1, Ndufv1, Pik3r6, Rhod, Lzts2, Tprn, Pdlim5, Bbc3, Pcdh1, Fam20b, Micall2, Ubb, Sestd1, Btrc, P2rx4, Foxa1, Glo1, Cpt1a, Clcn3, Cxadr, Senp6, Rfesd, Adipor2, N4bp2, Prdx6,
Mrps31, Acsm1, Klf7, Samd8, Osbpl3, Hmgcs2, Zbtb7a, Dgcr6, Ap3d1, Hjurp, Prcc, Mex3b, Edem2, Khk, Pex16, Smo, Mon2, Rhpn2, Sema4b, Btbd3, Rassf5, Hipk1, Agpat4, Gna13, Dgkz,
Wnt11, Prdm9, Rorc, Spata24, Mex3d, Med16, Cpa3, Ssr2, Sema4g, Tmem135, Prkca, Cdc14a, Ubr1, Htatip2, Akt1, Nfam1, Nck2, Rps7, Oprd1, Slc26a2, Spns2, Aqp5, Elovl7, Akna, Etv4,
Myoz2, Heatr5a, Ncor2, Ppox, Hsd17b7, Btg2, Rps25, Rnf19a, Ankrd35, Exph5, Itga3, Hyal2, Fem1a, Arid5b, Etv5, Klf6, Cnn3, Rnd3, Hspg2, Hexim2, Gpx1, Rab5a, Mapt, Cd9, Per2,
Lad1, Vps54, Adamts9, Heyl, Lzic, Lst1, Ift54, Gtf2b, Nr1d1, Tmem89, Alcam, Mgst3, Scamp5, Eeig1, Nudcd3, Trim8, Tshz1, Chdh, Myo5b, Dip2a, Ptprs, Lrig1, Bcl2l11, Txndc9, Als2cl,
Pon2, Paqr5, P4hb, Iah1, Sh3bgrl2, Nqo1, Rps26, Tmem92, Stat4, Rnf11, Coq2, Xirp1, Dpm2, Serinc5, Ntn4, Slc45a4, Trim14, Hspbap1, Cd2ap, Polr2f, Slc25a5, Aig1, Sytl1, Sat1, Smarca4,
Tnrc6b, Plxnd1, Arid1a, Chrne, Yipf6, Sh3pxd2b, Dnajb1, Fam3c, Scarb2, Iqsec1, E4f1, Kcnrg, Cdh1, Fads3, Rnf44, Atp1b1, Zmynd8, Cxcl17, Slc25a1, Golm1, Sort1, Arrb2, Klf5, Reep4, Kirrel3,
Ctnnd1, Pde1c, Creb3l1, Ubtf, Slc25a12, Appl2, Slc6a18, B4galt3, Evi5l, Ttyh3, Tsen2, Rd3, Fblim1, Psmd7, Bcl2l14, Efhd2, Adamtsl4, Rapgef6, Fbln1, Minpp1, Smarcal1, B4galt6, Sft2d2, Rit1, Ptch1,
Lgals8, Ubr4, Stx12, Adi1, Itm2b, Mapre2, Pipox, Hes6, Tbc1d10b, Smad7, Incenp, Pnrc2, Crb3, Nceh1, Pla2g12a, Nr1d2, Dtx4, Ang, Rpp25, Muc4, Saxo6, Ptprf, Add1, Nfic, Gpr137,
Il18, Srrm2, Map2k6, Gsto1, Sesn3, Tmed4, Spred2, Galnt4, Lrrc58, Clint1, Hmgcl, Slc25a32, Tmem220, Foxq1, Jarid2, Sec14l5, Syncrip, Lrch1, Spesp1, Chd6, Ppp2r3c, Stx16, Inhbc, Capzb, Piwil2,
Thsd4, Padi4, Pdlim4, Sult1c2, Carhsp1, Wfdc1, Med18, Tm2d1, Epn1, B3gnt3, Dedd2, Zbtb2, Nckap1, Prima1, Mpnd, Mogat1, Inpp5j, Slc16a13, Rap2b, Plek2, Slc4a2, Gfpt1, Mrpl1, Mccc2, Cfi,
Ppip5k2, Wdr82, Gsta4, A3galt2, Adcy9, Pgpep1, Mtrf1l, Tmc7, Rbp7, Arhgap23, Pts, Rbpms, Ampd3, Tmed1, Ywhag, Pml, Slc41a2, Mrps10, Rab20, Arhgef4, Tmx4, Ccl20, Slc36a4, Cs, Fhad1,
Hpgd, Clec11a, Tm4sf20, Trim2, Dnase1, Gas2l3, Aldh18a1, Zscan2, Ttll12, Gpt2, Lypd2, Nfatc2, Foxp1, Cct2, Uqcrb, Flnb, Slc67a2, Pim3, Birc5, Hexa, Capns1, Neil2, Ambn, Acot1, Serp2,
Acsl1, Cnnm4, Arl14, Junb, Dhrs3, Slc67a1, Pold3, Ell, Nlrc4, Sema3c, Slc1a5, Usp24, Btg1, Med4, Idh1, Nit1, Khsrp, Clrn2, Zfand3, Tle3, Cox8a, Vps37c, Ankrd9, Klf3, Dnajc14,
Tacc2, Chmp7, Ldhd, Synpo, Shc1, Gpatch8, Tfb1m, Cdc7, Sh3glb1, Tmem19, Lsg1, G2e3, Ccdc28a, S100a11, Dock4, Napepld, Atxn2l, Kif12, Gkn1, Agfg2, Anxa13, Hp1bp3, Dcst1, B3gat3, Zc3hav1,
Pgap1, Prr9, Cited4, Mrpl50, Lyrm1, Osbpl10, Stam2, Bpgm, Prpf19, Slc6a9, Dynll1, Brpf1, Ranbp1, Tob1, Mlh1, Mrps30, Farsb, Ccm2, Pex26, Rab43, Klhl22, Pdia5, Arhgef2, Lyrm7, Actr6,
Ccdc34, Hmox1, Mtus1, Dennd1b, Padi1, Tor3a, Fnip2, Tac4, Hif3a, Gpsm2, Usp43, Smurf1, Rps17, Ak3, Ccdc124, Clasp1, Ddx5, Mtg1, Gmfb, Abr, Psapl1, Elmo1, Spire1, Cd47, Pdia6,
Fam13a, Bcl9, Tspan1, Arl2bp, Tox3, Snn, Pls1, Ahcyl2, Mtmr6, Prdm1, Sftpb, Marcks, Lipn, Rassf3, Spred1, Acaa2, Cbx1, Ldha, Ccnd2, Rab3gap2, Ehd1, Phactr4, Pkp4, Tgfbr3, Ctdspl,
Ebpl, Trappc9, Cdk4, Npepps, Rpl7, Spag7, Zcchc8, Ccdc63, Pa2g4, Dpcd, Man2a1, Rnf145, Hgfac, Ammecr1, Ldlr, Slc17a1, Cnp, Per1, Ptk2b, Ccar1, Nfkbiz, Mrps24, Arid2, Cxxc4, Hint2,
Abcc2, Cobll1, Kat2b, Mreg, Tbc1d23, Vsig10, Neu1, Rasgrf1, Rreb1, Sgpl1, Gk5, Thrap3, Ap1b1, Stx19, Ywhaq, Clcn1, Wdhd1, Ephx4, Serbp1, Ntf3, Snx32, Vdac2, Galk1, Tmem41b, Irs2,
Ece1, Ppm1l, Ppp1r10, Engase, Etf1, Rbm25, Zyx, Rdm1, Abhd2, Sri, Gramd4, Wee1, Tgif2, Ucma, Trim32, Ivns1abp, Map3k2, Pacsin2, Sack1b, Sh2d4a, Llgl2, Abl1, Dnajc5b, Vps13c, Prkci,
Eif2ak4, Aftph, Aasdh, Adrm1, Ky, Tnni3, Ihh, Krt19, Stxbp6, Pla2g10, Eif5, Unc5b, Sec63, Pdcl, Pcyox1l, Tmem140, Edn1, Clmn, Sv2a, Sctr, Mthfd1l, Ormdl3, Hmgb1, Slk, Spin1,
Ap1g1, Mia2, Fam110c, Snx33, Kcnj15, Tcf4, Sgsm1, Fzd5, Abcc5, Cacna1s, Serpina9, Dag1, Cmtm4, Slc4a7, Elmod2, Cdsn, Plk1, Cyp27a1, Opa3, Gamt, Setd5, Paip2, Chit1, Hspa13, Ubc,
Phip, Gcc2, Igsf3, Poli, Zfp62, Hsp90aa1, Tns4, Tef, Galnt10, Vdac1, Cbr4, Ankdd1b, Slc25a24, Rnf4, Ylpm1, Nol12, Atl1, Sox2, Slfnl1, Syt8, Ccna1, Usp46, Fkbp1a, Psca, Fbxo31,
Srrm1, Xpot, Pik3r3, Map3k14, Meis1, Zan, Tnk2, Cant1, Mpst, Atp6v0d2, Hes1, Alpl, Golph3, Slc1a4, Arhgap11a, Pgap3, S100z, Entpd7, Phox2a, Fam171a1, Slc25a33, Apc, Galnt6, Prelid2, Pim1,
Lasp1, Lipg, Btbd19, Myzap, Cks2, Nfia, Dll1, Stam, Igsf8, Hnrnpa3, Rnf125, Glipr2, Fam117b, Fut4, Ccdc68, Relb, Gjd3, Tmem87b, Dyrk2, Acvr1c, Ddx6, Psma5, Acsl5, Omp, Lcp1,
Nvl, Etv6, Ocln, Sqstm1, Crip2, Soat1, Gna11, Tmem63a, Plxnb2, Mamstr, Pak1, Pkn1, Gpd2, Pag1, Phc1, Snrpa, Ano7, Cdx2, Tbl1x, Slc12a2, Otud1, Hnrnph1, Dpf3, Laptm4a, Tada2a, Ssx2ip,
Yipf1, Fhl2, Ythdf2, Tcf23, Gpatch4, Grpel2, Ltbp4, F5, Got2, Utrn, Zfhx2, Smndc1, Pgd, Timm13, Zfp1, Map3k9, Aldh1a1, Muc1, Pdk4, Ap2m1, Ovol1, Helz, Rock2, Map3k12, Atp8b1,
Pabpn1l, B4galnt1, Tbrg4, Fmc1, Dner, Rev1, Ccdc88c, Maml3, Dpp9, Rarb, Dlx4, Wsb2, Tcf7l1, Ythdc2, Krt18, Prokr1, Fbxl5, Tgif1, Fam120a, Prr14, Sass6, Nyx, Tmem117, Rad21, Fgd6,
Atf1, Tpd52, Sfi1, Traf4, Cxcr5, Cep120, Irf1, Ptp4a1, Thumpd2, Tnk1, Sgpp1, Abcc4, Cyb561, Foxn2, Seh1l, Ifi35, Dnajc10, Eps8l2, Gpr84, Akap7, Tnni1, Slc4a8, Plac8, Med21, Bclaf1,
Pdlim1, Eya2, Rab24, Dnm1l, Efna4, Osbp, Oat, Ppp1r9b, Actr3, Osbpl6, Mfsd2b, Spop, Tdg, Slc35f5, Supt3, Ugdh, Myl9, Vezt, Far1, Cdc42ep1, Mmp15, Lpar3, Sphk2, Rab3a, Ahr,
Sgpp2, Tnfrsf25, Asz1, Itln1, Samhd1, Elf3, C2cd4d, Tpt1, Slc27a1, Pla2g2c, Hspa1a, Ncoa4, Prr13, Rffl, Ttr, Slc12a7, Lrrfip1, Nudt19, Ecd, Sdf2, Clps, Pygb, Map4k3, Ube2g1, Nfe2l2,
Fxyd3, Uba7, Gpr39, Polk, Ccdc85c, Ino80c, Os9, Svip, Asf1a, Stom, Xylt1, Psmg3, Muc6, Ctso, Prr11, Met, Mia3, Stk16, Dnpep, Nr4a3, Tec, Ghr, Bnip3l, Golim4, Bsdc1, Nek1,
Csnk1g2, Ephb2, Tle1, Chst4, Gpr108, Ak2, Nek7, Pin1, Ippk, Stx17, Ogdh, Mgat3, Tmem210, Rnf38, Lhx1, Acsm3, Gsk3a, Slc25a36, Ensa, Atg10, Hus1, Asxl1, Crybg3, Fxr2, Dennd4c,
Anpep, Hbp1, Sf1, Fank1, Blnk, Tbl1xr1, Cd63, Sap30l, Sbf2, Dennd2a, Pcmtd2, Ifne, Kdsr, Prss48, Atoh8, Mocs1, Gprin3, Wipf2, Gata5, Mbnl1, Eeig2, Pllp, Ppp1r13b, Ank3, Ric8b,
Tek, Tex2, Trim35, Tbce, Vopp1, Tmsb10, Wipi1, Golph3l, Pdss2, Ceacam16, Arpc1b, Cenpl, Zdhhc13, Fut9, Tmem171, Rnf103, Myo6, Tiparp, Chd2, Dcxr, Itga1, Atp9a, Ranbp9, Cuedc1, Stk32b,
Reep3, Etfb, Slc38a10, Tcf7, Kcnv2, Phf12, Camsap1, Pip5k1c, Msh5, Kbtbd11, Tmem161b, Scnn1a, Aff1, Dock5, Fbxw11, Bcl9l, Myh9, Nr4a2, Pmaip1, Kcnt2, Actn4, Slc41a1, Pla2g4e, Bahcc1, Slco4c1,
Prrg4, Qsox1, Irf8, Slco2a1, Chac2, Arrdc3, Angel2, Hnrnpc, Tmigd1, Rbbp6, Sh3glb2, Enpp3, B4galt1, Phrf1, Gsr, Klhdc9, Edn3, Tax1bp3, Fermt1, Lrig3, Avpr1b, Zfyve1, Rara, Cpne2, Scn4b,
Abhd5, Capsl, Arg1, Me2, Umps, Flrt1, Neurl2, Mtx3, Ywhaz, Cyb5b, Cdc50b, Stxbp5l, Prdm10, Htra4, Zfr, Acox2, Gsn, Llgl1, Lyst, Chmp4b, Ranbp6, Ccdc40, Asb13, Fbxl19, Agr2,
Ilkap, Setmar, Dnajc16, Gabarapl2, Chrm3, Ankrd6, Ier3, Slc35d2, Esyt2, Tcf3, Sik3, Ccnd1, Klf9, Pdp1, Myof, Stard13, Numb, Casz1, Arhgef16, Arap2, Cldn6, Naaa, Zbtb32, App, Dkk3,
Tubb2a, Sstr2, Hs6st1, Sema3b, Tlr9, Cdk20, Dusp6, Stk38, Bcar1, Rhobtb2, Degs2, Pwwp2a, Gstt2, Bccip, Dohh, Ptpn3, Cbr3, Nfkbia, Fzd4, Nfix, Zbtb22, Rnf114, Myh7, Pcmtd1, Dtna,
Ddi2, Stc2, Ywhae, Fam89a, Sdc1, Mcts1, Fbp2, Slc35b1, Cdca4, Arhgef18, Cables2, Bcl10, Mx2, Src, Npc1l1, Atf6, Arhgef17, Prps1, Tnfsf13, Kras, Rab40c, Sack1c, Elovl5, Peli1, Oxnad1,
Ezh1, Sema3f, Gins4, Adh7, Eif4enif1, Acbd5, Uqcr10, Tecpr2, Tcerg1, Slc37a4, Arpc2, Rab11fip5, Gsta3, Tom1l1, Ripply3, Mnx1, Hnf4g, Styk1, Tox, Eif1b, Lpin1, Rasgrp1, Dnajc3, C1galt1c1, Ctbp2,
Aldh3a2, Gbp2, Atp2a3, Traf3ip2, Tbc1d10a, Cpsf3, Hspa5, Siral2, Gde1, Hmgn1, Ces1g, Eif4e3, Mal, Uck2, Mapk8, Gpx2, Id2, Pard3b, Bcl2l1, Tfg, Phactr2, Sdhb, Zbtb39, Cbx2, Phf1,
Snx10, Dhcr24, Ralgds, Ttc39b, Gan, Spast, Fbf1, Sycp2, Tagln2, Dstn, Znrf3, Rpia, Hnrnph3, Pla2g6, Sac3d1, Pi4k2b, Errfi1, Tnks2, Herc4, Rbp2, Cldn18, Fuca1, Cep192, Fdft1, Rcc2,
Nt5c2, Plekhm3, Sys1, Ing1, Sash1, Rsbn1, Tk1, Plcd3, Tbc1d21, Grk5, Phf2, Pask, Nop58, Acox1, B3gnt7, Cwh43, Repin1, Pptc7, Smad6, Fem1c, Ccnt2, Usp47, Spdef, Lyl1, Plscr1,
Abhd4, Apoh, Clic6, Rps9, Ccin, Baiap2, Ctsb, Pou2af1, Cxcr1, Vegfa, Hadh, Cyyr1, Uqcrfs1, Ptma, Cd151, Med6, Mtss1, Habp2, Hao1, Ano1, Celsr1, C1rl, Cdc6, Cnpy2, Nsun2,
Ndel1, Dcps, Cryga, Pkdcc, Ypel2, Pawr, Tpm1, Gpr161, Tmem9b, Mcf2l, Ptprh, C1galt1, Kti12, Mapk9, Gata4, Ccr6, Tab1, Tcp1, Rbp1, Cic, Ifnar1, Mfsd6, Ccdc50, Ptgds, Lmo4,
Adra2a, Rabgef1, Ptgr1, Snx18, Gne, Fam110a, Chid1, Ndufa7, Tesk2, Ctnnb1, Tnip1, Rbak, Sgk1, Tubg1, Arhgap18, Rnf6, Cep72, Nt5dc3, Cdk5r1, Ppp2r1b, Afap1, St3gal3, Cela1, Ptov1, Syngr1,
Nupr1, Utp18, Ngly1, Lrrc66, Rps6ka5, Rab32, Ddx1, Sack1d, Mtmr12, Rtkn, Myo1d, Mical2, Rps6ka1, Eef1g, Mgat4a, Pigh, Fabp3, Rps19, Id1, Irf2bp2, Tmc6, Mpp7, Rexo2, Foxo6, Gipc3,
Marveld3, Plin3, Tm9sf3, Mapk3, Rax, Prss8, Kdm5b, Madd, Ephb3, Ccdc89, Ddx60, Iqgap2, Clec12b, Pecam1, Hebp2, Mael, Cirbp, Sh2b3, Fads2, Scube2, Ascl3, Usp1, Tmbim1, Nefh, Spa17,
Rufy1, Trim25, Ppp1r7, Bcl3, Itpr2, Wasf2, Smarce1, Ube3c, Ttc33, Lbh, Cnih4, Gsdmd, Mmaa, Tnrc18, Ddx4, Sh3bp4, Gtsf1l, Zcchc14, Nhlrc3, Rnpepl1, Casp6, Tbc1d15, Gnaq, Arhgap29, Ephx2,
Grk6, Wwp1, Taf15, Tmem184c, Vps53, N4bp1, Top1, Gdpd1, Zswim6, Gstm3, Slmap, Adam28, Cmc1, Pdcd4, Leng9, Gls, Sec16b, Coro1c, Fam174b, Tmem212, Rsad1, Nicn1, Kctd10, Stk40, Rmnd5a,
Ubqln1, Bbs5, Plekhg5, Smpd3, Plekha6, Bckdhb, Capn5, Zfyve16, Adcy2, A4gnt, Cdc42ep5, Magohb, Insig2, Trim58, Tpd52l1, Wwc2, Ctdsp2, Ube2n, Hnrnpu, Mcm3, E2f2, Pola2, Acvr1b, Rab11fip1, Sema3e,
Gclm, Krt23, Sec24a, Nherf1, Notch1, Hr, Nsmce1, Ap3m1, Pip5k1a, Gpr180, Brf1, Nfib, Slc37a1, Dsp, Arhgef19, Chka, Nkx6-3, Plekhh1, Tjp2, Gcnt3, Hnf1a, Mall, Bet1, Abcb6, Dusp4,
Tbcc, Hip1r, F11r, Pdlim3, Dnajb7, Pbld1, Anapc4, Mnt, Axl, Ergic1, Actr2, Zmiz1, Abcb10, Kbtbd2, Fbrs, Acss1, Tpmt, Ampd1, Retnlb, Fam3b, Gstm1, Lhx5, Slc6a8, Xrcc5, Slc7a11,
Baiap2l1, Gfod1, Sned1, Isca1, Gzmm, Gtf2a2, Angptl4, Ppif, Cx3cl1, Col10a1, Iapp, Rnf141, Lag3, Cmtm7, Arhgef10, Csrp1, Sdsl, Pbrm1, Trim71, Mitd1, Serinc2, Cltc, Trim28, Copz1, Sel1l3,
Ctsh, Rwdd2b, Aacs, Ebag9, Usp12, Oxr1, Sf3a3, Sorcs2, Baz1b, Mboat1, Mkks, Rcbtb1, Cmtm6, Tpst2, Slc44a1, F3, Inpp5a, Fos, Slamf9, Tspan8, Ip6k2, Kif21a, Manba, Gxylt1, Rapgef2,
Krt80, Ppp4r2, Spint2, Fabp12, Lilra5, Slc35a3, Pdp2, Map4k4, Csnk1g3, Rxfp4, Tbxas1, Nedd1, Bcas1, Lrfn3, Myo18a, Aptx, Mecom, Nmu, Nek5, Golga4

Study: PMID:27498859
